WRKY12 (AT2G44745)
Arabidopsis thaliana, AGRIS AtRegNet

Unconfirmed direct targets, repressed, PMID 21135241 (1):
- NST1 (NAC (No Apical Meristem) domain transcriptional regulator superfamily protein)
